# FOXI3 (forkhead box I3)

Organism: Homo sapiens
Source: ChEA3 tissue library, fibroblast
Content: genes co-expressed with the factor in samples of this tissue

Co-expressed genes (300):
NLRP12, ADGRG2, TTYH1, ARHGAP8, RSPH10B, TMEM105, RSPH10B2, CFAP97D1, BMP7, PRODH, SACK1F, RAB11FIP4, MDS2, ITGA2B, CIROZ, CEACAM22P, ATCAY, EIF2S3, PCDHGA8, ZDHHC8BP, ANKLE1, B3GAT1, GGT6, PRDM14, TRA2A,
RNF125, TASL, LSM12, NR1I3, NOS2P3, DRAXIN, ZIC3, DPYSL5, PRRG4, TLCD3B, GNG4, CHST6, LYL1, PDE3B, RGMA, MAST1, OTUD6A, PLEKHH1, IGDCC3, FAM9B, BICC1, PYGM, PGBD5, SLC52A3, SGSM1,
FGFR2, ANKRD45, RASSF6, BICDL2, DMBT1L1, SERINC5, EEF1A1P2, CTC-281F24.3, SFTPB, MT-CO2, PRSS40A, CDH17, WNT9B, SERPINB9, KMT5C, ARHGDIG, PCDH11X, TCF23, PRR19, MYO5C, RP11-74M13.4, IKZF3, SLC47A2, LLGL2, ACER1,
BICDL1, PCDHA10, MZB1, GNG7, STMND1, HYAL4, CABP4, CYP2B7P, RP11-231P20.2, CERS4, RAP2B, SIDT1, ZNF620, ELMO1, RP11-362F19.2, DMC1, CSNK1A1, APELA, TNFSF14, TBL1XR1, SPSB4, PPP1CB, LILRB1, TPD52, IGSF1,
CLEC4M, PINLYP, TBC1D27P, AC156455.2, TLK1, RP11-307A17.2, PAEP, VWA5B1, CRIPTO3, SEC14L4, SDR42E1, VAV1, ZIM3, MEFV, IYD, SEC14L5, FCRL2, RP1L1, SYNE4, CTNNA2, CA6, PTPN7, CLEC7A, AC110926.4, HLA-DOA,
IDH1, CD300LG, PLEKHG4B, CCDC88B, HAMP, DPYSL2, CAPZA1, ZNF681, ARL11, CCL22, RP11-85G20.2, C2orf81, KLC3, COL28A1, INGX, TCERG1L, PSME2P2, PGCKA1, BNIP3P37, CTD-2547L16.3, GRTP1, MIOX, HLA-DQB1, MYO1F, PDE6A,
GP2, ESR2, OPRD1, RP11-583F2.1, FCHO1, DNAAF1, FUT6, NOS1, WDR97, CA14, TMEM170A, APOC1P1, LILRA6, GRM4, NMRK2, KLK10, SERPINA10, PSG10P, SLC30A2, MKRN9P, CFAP107, RP11-809N15.3, TAS2R4, FAM153B, CAGE1,
FTLP5, SLIT1, PTCHD1, SLC15A2, CHP1, PLEKHD1, SRSF6, IL23R, LRMDA, CD300LD, IARS2P1, RPL5P8, CTCFL, RPL36AP15, RP11-111F16.2, PLCXD1, CCNB1IP1, SLC22A11, TNFRSF9, RP5-1000K24.2, SCNN1A, PSMD10P2, CYP1A2, EEF1GP1, MRLN,
TRAPPC2, ZNF345, GPR26, MTCO1P25, PSPN, ZFP42, TMPRSS13, SIGLEC10, SLC26A8, VRTN, FBXW10, TFR2, TCAM1P, AC016712.1, DGKB, RNF223, MTA3, CTD-2311M21.2, ANXA13, TRIM58, CELA2A, RPSAP53, POTEH, Z97634.3, ACOXL,
RP11-288E14.2, PIWIL1, CHEK2, YWHAQP5, FAM221A, CCDC120, TPTEP1, NYAP2, RTBDN, TMEM41B, TUNAR, DUOX1, RP11-64K7.1, SLC47A1, SALL3, TMPRSS2, THRAP3, LHFPL4, TERB1, AK7, RBM47, RPS6P20, RP11-382D8.5, RERG, YBX2,
FHDC1, ARID3B, PCDHA9, TRPM6, AGXT, PIGR, ZNF169, F11R, XKR5, OCLN, FRMPD3, SLC19A3, CTB-134H23.3, GCNT2, MBTD1, AEBP2, PAK6, CLMN, DOCK5, ECEL1P1, FAXC, C6orf62, IGLON5, MYCBPAP, ABHD1,
CLNK, CLEC3A, WBP2NL, RP11-551L14.4, CTTN, SGPP2, CNTNAP3, EYS, CYP4F8, CNTNAP2, SPATA6L, SULT2A1, FCN1, AL354828.2, FNIP1, ATP1A4, ADA2, PAN3, PRORY, TYRO3, A2ML1, MARCKS, HMCN2, SLC13A5, ATP6V0D2
